DNA topological change
Dictyostelium discoideum, Gene Ontology annotations

The process in which a transformation is induced in the topological structure of a double-stranded DNA helix, resulting in a change in linking number.

Identifier: GO:0006265
Parent terms: is a DNA metabolic process; is a DNA conformation change
Aspect: biological process
Evidence codes: IBA biological aspect of ancestor; IEA electronic annotation; ISS sequence or structural similarity

Genes annotated directly (4):
- top2 (DNA topoisomerase II): acts upstream of or within, ISS | involved in, IEA
- top2mt (DNA topoisomerase II): involved in, IEA
- top3 (DNA topoisomerase III): involved in, IEA; IBA
- top1 (DNA topoisomerase I): acts upstream of or within, ISS | involved in, IEA; IBA
